Neutrophil degranulation
Homo sapiens, miEAA, miRPathDB Reactome mature

microRNAs (15):
hsa-miR-1296-5p hsa-miR-941 hsa-miR-615-3p hsa-miR-133b hsa-miR-6859-3p hsa-miR-146a-5p hsa-miR-155-5p hsa-miR-34a-5p hsa-miR-6750-5p hsa-miR-30a-5p hsa-miR-133a-3p hsa-miR-451a hsa-miR-324-3p hsa-miR-6831-3p hsa-miR-6822-5p
